Organism: Homo sapiens
Source: Harmonizome dataset CCLE Cell Line Gene Expression Profiles
Set type: cell line
Association: gene-cell line associations by differential expression of gene across cell lines
Measurement: gene expression by microarray

High expression (842):
GYPA, ARG1, HBM, EIF1AY, SLC30A10, EPB42, ART4, KEL, FAXDC2, TMCC2, NATD1, TSPO2, DMTN, YOD1, ZNF211, CLN8, SLC4A1, FAM20B, SLC30A1, PPOX, NME9, PIGQ, SDE2, IBA57, CCNDBP1,
R3HDM4, ERMAP, TMPRSS12, HMBS, ABHD5, ANK1, ACSM3, RHD, TCP11L2, SPTA1, YPEL4, GYPE, ATG14, ZSCAN4, PKLR, NFE2, AHSP, ALAS2, HEMGN, HBQ1, HPS1, RFESD, THUMPD1, NPRL3, RNF123,
MACO1, TRIM10, CLCN4, HBG2, FRYL, NCOA4, TRHR, JADE1, ATG4A, UBAC1, TRIM5, STK11, SP6, UROS, CPEB4, E2F4, PABIR3, CA1, GAPVD1, ZER1, PAQR9, CALCOCO1, TRAK2, HBB, FOXO4,
SLC25A37, C12orf76, GMPR, TET3, BLVRB, DCAF11, TUBB1, MRPS18C, KLF3, TP53BP2, RILP, ADIPOR1, MTMR3, NUDT4, PIP4K2A, FBXO30, ZNF451, RSRP1, MOB1B, ST3GAL2, MARCHF3, FBXO7, NARF, LOC81691, MPP1,
DRD3, ZDHHC17, FECH, ZNF273, OR8G1, XPO7, SWT1, ALAD, KLHDC8B, FLCN, TTTY10, CA8, SLC6A19, TDH, CYP3A43, SLC36A1, GFI1B, ACSL6, TBC1D12, MAN2A2, EMID1, SLC25A39, LINC00466, ATP7A, UTY,
MTMR4, BBIP1, BTK, TMEM140, GCC2, TXN2, VCPIP1, TNS1, FOXO3, ZFYVE1, CREBRF, MARK3, TANGO2, BSDC1, MTHFR, KIAA1586, PGBD2, YPEL3, EPB41, XK, ATF7IP2, STAM, KLF1, GPR62, ATP1B2,
KCNH2, RB1CC1, PHOSPHO1, RHAG, RHCE, DEDD2, WDR45, UPF2, UBR1, GXYLT1, NUMBL, KDM5D, ODAD4, TLCD4, IDO2, CPA3, EZH1, FAM89A, HERC1, EPOR, C6orf62, KPLCE, PPP2R5B, WDR26, CLCN3,
NPL, PITHD1, NT5M, TRIM58, ZC3HAV1, NDEL1, CIRSR, ATP6V0A2, HTRA2, EGFL7, RO60, SRSF5, PLD6, ARRDC2, BNIP3L, SLC10A3, BACH1, WBP2, RAPGEF2, AKAP19, TLN1, MYOM1, DCUN1D4, NHLRC4, CR1,
GYPB, GP9, KBTBD7, ATOSB, CDKN2B, ASAH1, HBP1, LOC100128164, ESPN, NTRK1, TTC13, SLC9B1, ACSM1, FLACC1, PISD, CPOX, LARP1, ANKRD9, WIPF3, ZNF692, C11orf21, ABCB10, TAL1, GYPC, SLC39A3,
RGS18, MIR22HG, KRTAP9-3, NET1, ZSCAN1, LOC100507530, PSME4, GTPBP1, CASS4, PKD2L2, TERF2IP, OSBP2, AQP2, RCOR3, APOE, MYL4, CLIC2, CFP, ACHE, CLEC1B, N4BP2L2-IT2, ZRANB1, RYBP, FNIP1, PPP1R15A,
TMEM64, FCHO2, IDI2, SLC39A8, TBC1D22B, DCAF8, HBE1, D21S2088E, KLHDC8A, TNRC6B, IL40, CDC27, MAP2K3, AGPAT5, LBH, GAB3, PSTPIP2, RAB2B, WRN, TBC1D23, FBXO34, SNHG10, LOC100130950, JOSD1, CD84,
ATP6V1E1, SIGLEC5, STON2, SNAP23, CORO1C, SPTB, SUCNR1, GPCPD1, TP53INP1, AGER, ZFYVE27, FURIN, TBCEL, TANC1, JARID2, ITGB1BP2, BRWD1-AS1, RBM38, MPV17L, PCGF5, PMCH, CDKL1, RUFY1, FOXN2, PLCL1,
CCDC30, ACSBG1, FAM53C, OR1J2, ASH2L, TEX12, CAT, TMEM200B, ATP13A4, MARCHF8, PRKAB1, ARG2, ABCC4, CAPRIN2, UBXN6, DHRS11, HBD, LOC100130357, FN3K, COQ8A, PCSK7, MINPP1, FAM117A, LIPT1, NPAP1,
NAA80, USP12, ADGRE3, ZFY, STARD8, NBAS, CRBN, ORC1, PXT1, SLC2A1, GATA1, TXNIP, TMEM91, SGMS1, KDM6A, GP1BA, HPGDS, RAP1GAP, FAM81B, PRKY, ZNF672, HK1, SLU7, PNRC1, ATG9A,
PRG2, NEAT1, HMBOX1, VPS13D, PIP5K1B, GP6, UROD, HBBP1, SYF2, VCF1, JAK2, SMCO3, RAB6B, FREM1, MORC3, LDB1, LEPR, EPSTI1, ARID3A, ATP6V1C1, DRC7, RIPOR3, TFR2, CCNG1, RSAD2,
CCRL2, ARK2N, PCNT, SCAF4, MYO1H, ATP7B, PDIK1L, USP15, DUSP21, SLC40A1, GPR34, UBR2, RBX1, RPS6KC1, DYRK1A, BTAF1, LY6G6F, RNF182, NIPSNAP3A, RCL1, PIM1, SLC38A6, BPGM, FCER1A, MPIG6B,
STAB1, PCMTD1, GJA4, RP1L1, RGS6, CHD2, PSMD9, P2RY14, ST7-OT4, TAAR8, ZKSCAN8, PPARA, PLIN2, EHBP1L1, APOBEC2, PPM1A, CCR4, LAMTOR3, MYT1, TBC1D15, LAT, ALS2, TMEM245, SETX, TENT5D,
CDC14A, PP2D1, RFX7, CD36, PF4, SPAG5-AS1, UBR4, ANKRD19P, ITGA2B, DYRK3, TREML2, GIGYF2, AMHR2, NR5A2, FXN, LOC100505635, PGLYRP4, LYL1, TALDO1, SIAH2, CDYL, ABCC13, MARF1, YTHDC1, APRG1,
SPAST, ADCY10, SLC45A3, ELOVL6, B4GALT3, INHBC, TMOD1, OGA, CNOT10, ELL2, SNX22, RIOK3, ANKAR, ESYT1, THEMIS2, KCNJ13, FAM53B, STKLD1, USP20, LYN, ZNF143, SLC66A1LP, MIER1, FAM151A, TLR8-AS1,
KIF25, UBE2B, PICALM, ODF1, CCDC169, FRG1, EXOC3L2, DDHD1, CCDC28A, CSF2RB, CTNNBL1, KLHL21, PPP1R9B, TAFA4, STAT5A, MFAP3L, DLC1, PLXNC1, TSPAN32, PEAR1, SLC30A6, CLK1, ZNF276, HPSE2, TBC1D17,
MRAP, LOC145845, KRTAP9-4, XRN1, IK, CNRIP1, ACKR1, TNFSF9, LOC100505664, RNF10, ZFPM1, RHBDD1, GGTA1P, CFAP161, FKBPL, PRMT5-AS1, ADHFE1, TRANK1, TPSAB1, DCUN1D1, FHDC1, UBR3, TFRC, KAT2B, ZFC3H1,
P2RY1, H1-6, CNOT6, MXD4, CCS, MBNL2, TRIM24, TSTD2, GADD45A, MIMS2, TEX9, ABCB6, LXN, DAZAP2, ULK1, OTUD5, LRTM1, YPEL5, ZNF23, OCLM, P2RY4, SIRT3, OR1G1, ZC3H11A, OR51B6,
OR2B6, CRKL, SLC35G3, TTC38, WAC, OR51I1, TMEM14C, PTAFR, RTL9, SSX2IP, ARV1, SIGLEC10, DNAJC6, PFKFB1, ENPP3, SIDT2, LINC00307, CERS2, CREG1, RNF139, CD70, RPL23, PLEKHF2, TOP1MT, ICAM4,
H4C1, SIGLEC6, DNAJC9-AS1, FAM124B, HYAL3, OR2H1, LDHD, TENT5C, LOC100129617, TAB3, ITGAM, ANKRD30BL, CFAP210, MXD1, CD34, CHST2, LOC442028, NIPSNAP3B, STXBP5, ANKRA2, EVX1, PPP1R15B, PDCD10, RNF208, FLJ31104,
CEP20, EPM2AIP1, LOC100506351, SESN1, EFCAB13, STH, STXBP3, ADD2, SLC25A42, H1-2, NEUROG3, MS4A6A, KLF16, BET1L, SLC25A21, CYB5R1, IL5RA, KCTD20, TBPL1, TOPORS, INKA1, PROK1, PCF11, APOC1, PPIP5K2,
ATG4D, CASP12, CBFA2T3, OR5P2, LTC4S, NHLH1, ANKLE1, BBC3, JMY, TRIM67, MS4A2, LMO2, ADORA3, MCPH1, PDCL2, RORA, YIF1B, MICALL2, DNAJA4, HSF5, SLA2, PTAR1, RNF130, SMIM5, IFNA21,
CAVIN2, KCNH4, TMEM164, PANX2, NDFIP1, TPST2, LOC286367, ABTB1, HDC, LPA, LOC286149, EEF2K, SPATA31D1, HECTD4, AEN, GZMH, PTGDR2, PYCR2, DIPK2A, SYCP3, MMRN1, RENBP, ACP3, ADAMTS14, CREBBP,
SIGLEC17P, INPP5B, KIRREL3-AS3, UNC45A, RAD23A, RIT1, COL23A1, PLCB2, LMNTD1, NR1H2, UCP1, RBM5, OR5I1, H4C2, MLXIP, PABPC1L2B, PLA2G6, TRMT1L, ATP6V1B2, CA2, IP6K1, TEK, ZNF175, TAC3, UGGT1,
TMBIM1, ST7-AS2, ANGPT2, MAPT-AS1, TYROBP, TATDN3, SELP, AGAP1, PPP1R12A, BMP2K, PTK2B, C6orf89, PEBP4, MPST, BCL2L11, HAVCR2, MAX, CLUL1, PDCD4, GLUD2, CLDN15, SORBS1, AMT, RUNX1T1, C5AR2,
VPS11, LINC00470, FCER1G, IDI2-AS1, CCL23, PTGS1, GPR146, SLC5A7, TBXA2R, FAM178B, METAP2, KIAA0513, GCSAML, SUGT1P1, INO80D, H3C4, CBLL1, H2BC3, KRTAP10-11, MAFG, RAP2B, TTLL2, PROZ, H2BC17, COL6A5,
TRMT5, ZNF529, P2RX1, CMTM5, GLYR1, LINC00445, ATF3, CDC73, TTC7B, GAS2L1, HPD, WDR81, PDZD8, ERVFRD-1, CD300LG, SMYD3, KLF11, MAN1A1, PIK3CB, LINC00290, GABARAPL1, AGO2, CAB39, ZFY-AS1, FERMT3,
SRBD1, UIMC1, PPHLN1, ERMN, CISH, BRPF3, ATAD5, ZEB2, ARHGEF15, APOBEC3A, PRKCQ, OPALIN, TPRG1L, PRICKLE1, ARL8A, RICTOR, SUSD1, SREBF2, CD226, RASGRP4, SLC8A3, VAPA, NAPA, CNOT8, TRAV9-2,
PECAM1, DAO, OR10A4, PSMA3-AS1, DCAF6, MAGIX, MLLT3, TRAV25, ZBTB34, KIFAP3, TRPC6, TRAPPC6B, PIK3R6, CHD1, ZSCAN10, USP32, ZNF521, ERFE, SCARF1, TGFB1, BTRC, HECW1-IT1, ITGA9, CRB1, RBM15,
DNAH1, TAS1R1, LOC100652931, GBGT1, AARS1, RPS6KL1, MEX3B, DLGAP2, SNCA, ARIH2OS, MIB1, CITED2, FAM30A, SLC11A1, MST1, MED23, ABCC5

Low expression (306):
YKT6, SPTAN1, MALSU1, TMEM106C, MRPL32, RP9, B3GNT1, ATG101, KCTD10, RALA, FAM220A, SCAPER, POLD2, YAE1, SETD4, TIMM13, MALT1, SEC61G, TMED4, SLC39A6, WDR54, BOD1, ANXA2P3, SGPL1, COL24A1,
CHLSN, SCMH1, CHMP4B, HDHD5, NUDCD3, COPRS, MDH1, RPA3, CEP89, LSG1, TMEM243, OLFM4, CHST12, TBR1, UBTD2, COXFA4, PASD1, KLHL7, B4GALT4, MPLKIP, LPCAT1, SMAD7, MPZL1, PSRC1, STK39,
CKLF, FBXL18, TMEM14A, AKTIP, PXYLP1, ANKRD13B, KIF3B, C12orf75, ABHD17C, RP1, HUS1, C7orf25, AMZ2, C1orf122, HEXIM2, NTAN1, PLXNA1, IGHV4-34, GNB5, TIGAR, MEX3D, CCNQ, CABLES2, ALG14, PRR18,
RP9P, LMAN2L, SLC2A4RG, CMC4, TBL2, PMM2, MICOS10, SLC12A2, RBBP9, PJA1, LSM5, ZNF197, TMEM185A, TULP3, SIMC1, ADPRS, CISD1, PSMA2, CETN2, DDX56, CCDC127, SCNN1D, CEP55, MRM2, RAC1,
NRBP2, PCDHB13, ZNF232, MORC4, ITGB1BP1, SNX7, RABAC1, RUFY3, LAMC1, LRRC1, AIMP2, BRD3OS, TRPT1, PAK4, EIF3B, ZNF669, FIBCD1, NUDT1, ALDH3A2, KIF1B, TACO1, IFT22, COA3, HRAS, CYTH3,
FASTKD4, CERK, MANBAL, URGCP, PPDPF, CLSTN1, CACNB3, TMEM205, COL6A3, CARD19, IFT81, MRPL36, PRDX4, NCK2, MORN2, HSCB, MELK, RPGRIP1L, FKTN, SUN1, CHCHD6, PGRMC1, SEPTIN9, SWI5, TEDC1,
ANLN, SH3BP4, PDRG1, ASAP2, CLNK, PURB, PLEKHA5, PDK2, LRTOMT, ZNF607, AKAP14, PIGU, AACS, SPATA33, ZDHHC16, DUSP14, MTA3, ABHD15, NIT2, RBFOX2, EEF1D, ITGAE, SPATS2, PRKACG, SLC49A4,
PDCD5, PGM1, BMPR1A, NT5C3B, TMEM223, TMEM107, RNF216, DAGLA, PITPNC1, EMC9, GGCT, MEA1, ARPC5L, TCTN3, EMP2, B4GALNT4, RTKN2, DUSP16, PDZD11, GIPC1, CDIPT, SLC15A4, KNSTRN, LRP11, FZD1,
SLC27A4, PAWR, INO80E, NDUFB2, PIGF, ALG6, DNAAF5, LRWD1, HCG4, NDRG3, COA8, ZBED8, DIPK1A, SCML1, PREB, COPS8, C17orf75, SAC3D1, B4GALT2, DNAJC30, NT5DC3, ALCAM, RTKN, SMIM14, COPS6,
MLEC, PGAP1, TMEM270, PFN2, PIGX, DYNLL1, RIN1, C17orf58, ARHGEF3, CRELD2, MIF, COLGALT1, EMC8, TMEM147, PSMG3, METTL23, APBB2, P3H4, CCHCR1, DYNC2I2, CAMK2D, TMCC1, SPAG1, SMURF2, PIGT,
GLTP, CLPTM1L, SBF2, LRFN3, ZNF738, PEA15, CBX6, LOC730101, ABR, RHBDF2, ARHGAP5, KLHL22, MRPS26, TCTN1, CTTNBP2NL, MTCH1, FBXL2, ATRAID, NTMT1, STK36, SMCO4, ECT2, UQCC3, RNF121, SLC39A13,
MYBL1, SLC25A14, ADGRF1, SPTBN1, COPS9, PIF1, ENOPH1, LRRC42, DBNL, AKR7A2, DROSHA, YEATS2, CEP78, CRCP, TMEM263, GNA12, MSANTD2, SLC31A2, EGLN1, ARMC9, UQCRQ, CASKIN2, WASHC3, GEMIN6, CMC2,
ID3, PPIA, ZNF750, AP1S3, KLK9, CFAP47

Gene set: JK1
